DCP1B
Homo sapiens, Enrichr library BioPlex 2017

Set type: proteins that physically interact with the named protein or belong to its complex
Resource: http://bioplex.hms.harvard.edu/

Genes (15):
- DCP2 (decapping mRNA 2)
- CCDC102B (coiled-coil domain containing 102B)
- DDX6 (DEAD-box helicase 6)
- PIM1 (Pim-1 proto-oncogene, serine/threonine kinase)
- ERP44 (endoplasmic reticulum protein 44)
- LPXN (leupaxin)
- CCDC60 (coiled-coil domain containing 60)
- BAG4 (BAG cochaperone 4)
- IRF2BP1 (interferon regulatory factor 2 binding protein 1)
- SH3BGR (SH3 domain binding glutamate rich protein)
- EDC3 (enhancer of mRNA decapping 3)
- FAM167A (family with sequence similarity 167 member A)
- BOD1 (biorientation of chromosomes in cell division 1)
- ZNF704 (zinc finger protein 704)
- GRN (granulin precursor)
